PMC11171322__F8
Homo sapiens, Harmonizome dataset PFOCR Pathway Figure Associations 2024

Graphical overview of representative exclusively differentially expressed genes from our RNA sequencing data in the myeloid and lymphoid group that are clearly assigned to the BMP/TGFB signaling pathway (Pathway Figure Optical Character Recognition, )

Study: PMC11171322
Link: https://pfocr.wikipathways.org/figures/PMC11171322__F8.html
Set type: pathway
Association: protein-pathway associations extracted from figures in published literature
Measurement: association by literature curation

Genes (16):
COL4A2 COL8A2 COL9A2 FADD FZD9 GSK3A IBSP IRAK1 IRAK3 MSX2 SFRP2 TGFB1 TGFBR3L TNF TNFRSF11B TNFRSF19
